betulin
Homo sapiens, Harmonizome dataset CTD Gene-Chemical Interactions

A pentacyclic triterpenoid that is lupane having a double bond at position 20(29) as well as 3beta-hydroxy and 28-hydroxymethyl substituents. (Chemical Entities of Biological Interest Ontology, CHEBI_3086)

Link: http://ctdbase.org/detail.go?type=chem&acc=C002503
Set type: chemical
Association: gene-chemical associations by manual literature curation
Measurement: association by literature curation

Genes (7):
ACTA2, TIMP1, SMAD3, TGFB1, TIMP2, RELA, MMP2
